# phosphatidate cytidylyltransferase activity

Organism: Danio rerio
Source: Gene Ontology annotations
Aspect: molecular function
Evidence codes: IBA biological aspect of ancestor; IEA electronic annotation; ISS sequence or structural similarity

Catalysis of the reaction: CTP + phosphatidate = diphosphate + CDP-diacylglycerol.

Genes annotated directly (2):
- tamm41 (TAM41 mitochondrial translocator assembly and maintenance homolog): enables, IEA; ISS; IBA
- cds1 (CDP-diacylglycerol synthase 1): enables, IEA; IBA

Identifier: GO:0004605
Synonyms: CDP-diacylglycerol synthase activity; CDP-diglyceride diphosphorylase activity; CDP-diglyceride pyrophosphorylase activity; CDP-diglyceride synthase activity
Parent terms: is a cytidylyltransferase activity
